Gene list: GOMF_NICKEL_CATION_BINDING
Species: Mus musculus
Database: MSigDB 2026.2.Mm, GO molecular function
Description: nickel cation binding
Exact source: GO:0016151

Members (10):
Adi1, Car3, Cdo1, Fhit, Glul, Gstm1, Ndrg1, Nrg1, P2rx2, Slc11a2
